# fucose transmembrane transporter activity

Organism: Sus scrofa
Source: Gene Ontology annotations
Aspect: molecular function
Evidence codes: IEA electronic annotation

Enables the transfer of fucose from one side of a membrane to the other. Fucose is 6-deoxygalactose and has two enantiomers, D-fucose and L-fucose.

Genes annotated directly (1):
- SLC2A1 (solute carrier family 2 member 1): enables, IEA

Identifier: GO:0015150
Parent terms: is a hexose transmembrane transporter activity
